PMC3336023 F4
Homo sapiens, Enrichr library PFOCR Pathways 2023

Study: PMC3336023
Set type: genes read from a pathway figure of a published paper
Resource: https://pfocr.wikipathways.org/

Genes (13):
- ATF4 (activating transcription factor 4)
- CLPP (caseinolytic mitochondrial matrix peptidase proteolytic subunit)
- CRAT (carnitine O-acetyltransferase)
- ERP29 (endoplasmic reticulum protein 29)
- FTH1 (ferritin heavy chain 1)
- FTL (ferritin light chain)
- FTL1-PS2
- GCLM (glutamate-cysteine ligase modifier subunit)
- JUN (Jun proto-oncogene, AP-1 transcription factor subunit)
- MAF (MAF bZIP transcription factor)
- PMF1 (polyamine modulated factor 1)
- TXN (thioredoxin)
- VCP (valosin containing protein)
